Neural tublar cell, Embryo
Mus musculus, CellMarker 2.0

Papers: The single-cell transcriptional landscape of mammalian organogenesis. Nature 2019 (PMID 30787437)
Tissue: Embryo
Condition: normal

Marker genes (3):
- Foxb1 (forkhead box B1): experiment (PMID 30787437)
- Prtg (protogenin): experiment (PMID 30787437)
- Scube2 (signal peptide, CUB domain, EGF-like 2): experiment (PMID 30787437)
